Organism: Mus musculus
Source: Alliance of Genome Resources curated wild-type expression
Aspect: anatomical structure

Genes expressed here (4):
- Col6a1 (collagen, type VI, alpha 1): (TS28, RNA in situ)
- Hsd3b1 (hydroxy-delta-5-steroid dehydrogenase, 3 beta- and steroid delta-isomerase 1): (TS28, immunohistochemistry) PMID:23769843
- Tspo (translocator protein): (TS28, immunohistochemistry) PMID:24040265
- Myh11 (myosin, heavy polypeptide 11, smooth muscle): (TS28, RNA in situ)

Structure: theca of secondary follicle
Identifier: EMAPA:29872
Parent terms: part of ovary secondary follicle
